cytoplasm protein quality control by the ubiquitin-proteasome system
Saccharomyces cerevisiae S288C, Gene Ontology annotations

The chemical reactions and pathways resulting in the breakdown of misfolded proteins in the cytoplasm, which are targeted to cytoplasmic proteasomes for degradation.

Identifier: GO:0071629
Synonyms: cytoplasm-associated proteasomal ubiquitin-dependent protein breakdown; cytoplasm-associated proteasomal ubiquitin-dependent protein catabolism; cytoplasm-associated proteasomal ubiquitin-dependent protein degradation; ubiquitin-dependent catabolism of misfolded proteins by cytoplasm-associated proteasome
Parent terms: is a proteasome-mediated ubiquitin-dependent protein catabolic process; is a cytoplasm protein quality control; part of cellular response to misfolded protein
Aspect: biological process
Evidence codes: IDA direct assay; IGI genetic interaction; IMP mutant phenotype

Genes annotated directly (10):
- UFD1 (polyubiquitin-binding protein UFD1): involved in, IMP PMID:18812321
- FES1 (Hsp70 nucleotide exchange factor FES1): involved in, IDA PMID:23530227; IMP PMID:23530227
- UBR2 (putative ubiquitin-protein ligase UBR2): involved in, IGI with CDC37 (has input STE11) PMID:20462952; IGI with UBR1 (part of cellular response to unfolded protein) PMID:20462952
- HUL5 (ubiquitin-ubiquitin ligase HUL5): involved in, IDA PMID:21983566
- CDC48 (AAA family ATPase CDC48): involved in, IMP PMID:18812321
- NPL4 (nuclear protein localization protein 4): involved in, IMP PMID:18812321
- UBR1 (E3 ubiquitin-protein ligase UBR1): involved in, IMP PMID:19041308; IMP PMID:20080635; IGI with CDC37 (has input TPK2) PMID:20462952; IGI with UBR2 (part of cellular response to unfolded protein) PMID:20462952; 4 more
- UBC4 (E2 ubiquitin-conjugating protein UBC4): involved in, IMP (has input TPK2) PMID:20462952
- RAD6 (E2 ubiquitin-conjugating protein RAD6): involved in, IMP (part of cellular response to unfolded protein; has input TPK2) PMID:20462952; IDA PMID:34789879
- GIM3 (tubulin-binding prefolding complex subunit GIM3): involved in, IMP PMID:27448207
